Organism: Homo sapiens
Source: Human Phenotype Ontology gene annotations

Genes with this phenotype in their diseases (6):
- MASP1 (MBL associated serine protease 1): 3MC syndrome 1 (OMIM:257920, 7/9); 3MC syndrome (ORPHA:293843, occasional)
- COLEC11 (collectin subfamily member 11): 3MC syndrome 2 (OMIM:265050, 2/10); 3MC syndrome (ORPHA:293843, occasional)
- DCHS1 (dachsous cadherin-related 1): Cerebrofacioarticular syndrome (ORPHA:314679, occasional)
- FAT4 (FAT atypical cadherin 4): Cerebrofacioarticular syndrome (ORPHA:314679, occasional)
- COLEC10 (collectin subfamily member 10): 3MC syndrome (ORPHA:293843, occasional)
- TRPV4 (transient receptor potential cation channel subfamily V member 4): metatropic dysplasia (OMIM:156530, 12/22)

Phenotype: Caudal appendage
The presence of a tail-like skin appendage located adjacent to the sacrum.
Identifier: HP:0002825
Synonyms: Coccygeal tail; Human tail; Sacral appendage
Parent terms: is a Abnormal coccyx morphology
